Phenotype: increased glucagonoma incidence
Species: Mus musculus
Database: Mouse Genome Informatics, Mammalian Phenotype annotations of single-gene genotypes
Description: greater than the expected number of a benign epithelial neoplasm with a glandular organization arising in the pancreatic islet alpha cells, occurring in a specific population in a given time period; these tumors secrete excess glucagon
Identifier: MP:0003365
Synonyms: increased alpha-cell adenoma incidence; increased alpha-cell tumor incidence
Parent terms: is a increased pancreatic islet cell adenoma incidence

Genes whose perturbation gives this phenotype (3):
- Gcgr (glucagon receptor): Gcgr<tm1Jcp>/Gcgr<tm1Jcp> PMID:21853126
- Men1 (multiple endocrine neoplasia 1): Men1<tm1.1Gfk>/Men1<+> PMID:17044021; Men1<tm1Zqw>/Men1<+> PMID:12819299
- Pcsk2 (proprotein convertase subtilisin/kexin type 2): Pcsk2<tm1Dfs>/Pcsk2<tm1Dfs> PMID:26261055
